Gene set: PMC11347096__F5
Species: Homo sapiens
Database: Harmonizome dataset PFOCR Pathway Figure Associations 2024
Description: Schematic diagram summarizes the regulation of lipid metabolism in normal or malignant B cells (Pathway Figure Optical Character Recognition, )
Study: PMC11347096
Link: https://pfocr.wikipathways.org/figures/PMC11347096__F5.html
Set type: pathway
Association: protein-pathway associations extracted from figures in published literature
Measurement: association by literature curation

Genes (11):
- MYD88 (MYD88 innate immune signal transduction adaptor)
- UGCG (UDP-glucose ceramide glucosyltransferase)
- BTK (Bruton tyrosine kinase)
- SPHK2 (sphingosine kinase 2)
- BCR (BCR activator of RhoGEF and GTPase)
- SRC (SRC proto-oncogene, non-receptor tyrosine kinase)
- PTEN (phosphatase and tensin homolog)
- SPHK1 (sphingosine kinase 1)
- FASN (fatty acid synthase)
- CARD11 (caspase recruitment domain family member 11)
- MYC (MYC proto-oncogene, bHLH transcription factor)
